ZNF800 (zinc finger protein 800)
Homo sapiens, TransmiR v3, ChIP-seq

Level 1: binding at a predicted promoter (35):
- hsa-mir-12136
- hsa-mir-1301
- hsa-mir-1302-10
- hsa-mir-1302-3
- hsa-mir-1305
- hsa-mir-132
- hsa-mir-153-1
- hsa-mir-196a-1
- hsa-mir-198
- hsa-mir-212
- hsa-mir-3126
- hsa-mir-3128
- hsa-mir-3194
- hsa-mir-4488
- hsa-mir-4520-1
- hsa-mir-4683
- hsa-mir-4793
- hsa-mir-4800
- hsa-mir-483
- hsa-mir-486-1
- hsa-mir-548ax
- hsa-mir-548n
- hsa-mir-5690
- hsa-mir-5699
- hsa-mir-575
- hsa-mir-604
- hsa-mir-6080
- hsa-mir-648
- hsa-mir-6745
- hsa-mir-6859-2
- hsa-mir-7-3
- hsa-mir-7161
- hsa-mir-8089
- hsa-mir-938
- hsa-mir-9718

Level 2: binding at a promoter supported by high-throughput data (23):
hsa-mir-1253 hsa-mir-2909 hsa-mir-3121 hsa-mir-3621 hsa-mir-4485 hsa-mir-449a hsa-mir-449b hsa-mir-449c hsa-mir-4503 hsa-mir-4774 hsa-mir-4782 hsa-mir-4799 hsa-mir-4803 hsa-mir-5001 hsa-mir-551b hsa-mir-5579 hsa-mir-6827 hsa-mir-6848 hsa-mir-6859-3 hsa-mir-708 hsa-mir-7111 hsa-mir-762 hsa-mir-8057
